Cayman type cerebellar ataxia
Homo sapiens, GenCC gene-disease validity submissions

Identifier: MONDO:0011025

Genes (1):
- ATCAY (ATCAY kinesin light chain interacting caytaxin): moderate (autosomal recessive, Ambry Genetics); strong (autosomal recessive, Labcorp Genetics (formerly Invitae)) PMID:14556008 PMID:29449188; supportive (autosomal recessive, Orphanet) PMID:14556008 PMID:20301317; strong (autosomal recessive, PanelApp Australia) PMID:14556008 PMID:23226316
